Organism: Danio rerio
Source: Alliance of Genome Resources curated wild-type expression (part 1 of 2)
Aspect: zebrafish anatomy

Genes expressed here (593):
- zic1: (Hatching:Long-pec, RNA in situ) PMID:20181601; (Larval:Protruding-mouth, RNA in situ) PMID:20181601
- srrm4: (Hatching:Long-pec, RNA in situ) PMID:40053833; (Pharyngula:Prim-25, RNA in situ) PMID:19737518; 1 more
- sema3aa: (Pharyngula:Prim-5, RNA in situ) PMID:10386838
- adarb1a: (Hatching:Long-pec, RNA in situ) PMID:24818983
- itpr1b: (Adult, RNA in situ) PMID:27615194
- slc16a1b (solute carrier family 16 member 1b): (Pharyngula:Prim-5, RNA in situ); (Segmentation:26+ somites, RNA in situ); 3 more
- dyrk1aa: (Larval:Day 5, RNA in situ) PMID:34090874
- dpm1: (Pharyngula:Prim-5, RNA in situ) PMID:27291147
- mir92b: (Adult, RNA in situ) PMID:17711588
- her4.2: (Segmentation:26+ somites, RNA in situ); (Pharyngula:Prim-5, RNA in situ); 1 more
- plxnb2b: (Larval:Protruding-mouth, RNA in situ) PMID:20737504; (Larval:Day 4, RNA in situ) PMID:20737504
- tnksb: (Larval:Day 5, RNA in situ) PMID:26169937
- celf2: (Pharyngula:Prim-15, RNA in situ); (Pharyngula:Prim-25, RNA in situ)
- ddx27: (Segmentation:26+ somites, RNA in situ); (Pharyngula:Prim-5, RNA in situ); 1 more
- sox11a: (Pharyngula:Prim-15, RNA in situ); (Hatching:Long-pec, RNA in situ); 4 more
- im:7145019: (Pharyngula:Prim-5, RNA in situ); (Pharyngula:Prim-25, RNA in situ); 5 more
- rrm1: (Pharyngula:Prim-5, RNA in situ); (Segmentation:20-25 somites, RNA in situ); 1 more
- atp1b3b: (Larval:Day 5, RNA in situ)
- sox3 (SRY-box transcription factor 3): (Segmentation:26+ somites, RNA in situ); (Segmentation:20-25 somites, RNA in situ); 5 more
- stxbp1b: (Larval:Days 7-13, RNA in situ) PMID:26963117
- umps: (Pharyngula:Prim-5, RNA in situ); (Pharyngula:Prim-25, RNA in situ); 3 more
- efna3b: (Pharyngula:Prim-15, RNA in situ) PMID:20809932
- impdh2 (inosine monophosphate dehydrogenase 2): (Segmentation:20-25 somites, RNA in situ); (Pharyngula:Prim-5, RNA in situ); 1 more
- ndrg4: (Larval:Protruding-mouth, RNA in situ) PMID:18407257
- prdm13 (PR domain containing 13): (Larval:Day 6, RNA in situ) PMID:35390279; (Hatching:Long-pec, RNA in situ) PMID:35390279
- actn4 (actinin, alpha 4): (Hatching:Long-pec, RNA in situ) PMID:22253474
- id1: (Adult, RNA in situ) PMID:26107416
- capn5b: (Pharyngula:Prim-5, RNA in situ) PMID:30029251
- csnk1e (casein kinase 1, epsilon): (Pharyngula:Prim-5, RNA in situ) PMID:18064361
- pa2g4a: (Segmentation:20-25 somites, RNA in situ); (Segmentation:26+ somites, RNA in situ); 1 more
- ywhaz: (Larval:Day 6, RNA in situ) PMID:35501409; (Larval:Protruding-mouth, RNA in situ) PMID:35501409; 1 more
- dnmt3bb.1: (Pharyngula:Prim-15, RNA in situ); (Pharyngula:Prim-25, RNA in situ)
- tcf4: (Larval:Protruding-mouth, RNA in situ) PMID:17478476
- gabra6b: (Larval:Day 4, RNA in situ) PMID:29702678; (Adult, RT-PCR) PMID:27453477
- dag1: (Pharyngula:Prim-15, RNA in situ) PMID:18632251; (Pharyngula:Prim-15, immunohistochemistry) PMID:18632251
- pcna: (Pharyngula:Prim-25, RNA in situ) PMID:16121254
- mtr (5-methyltetrahydrofolate-homocysteine methyltransferase): (Pharyngula:Prim-25, RNA in situ); (Pharyngula:Prim-15, RNA in situ); 3 more
- tfap2a: (Hatching:Long-pec, RNA in situ)
- gabarapa: (Adult, RT-PCR) PMID:27453477
- fgfr3: (Segmentation:20-25 somites, RNA in situ); (Segmentation:26+ somites, RNA in situ); 1 more
- thsd7aa: (Hatching:Long-pec, RNA in situ) PMID:21520329
- neurod6b: (Pharyngula:High-pec, RNA in situ); (Hatching:Long-pec, RNA in situ)
- ptpro: (Larval:Day 4, RNA in situ) PMID:23361036
- insm1a: (Larval:Protruding-mouth, RNA in situ) PMID:16487754; (Hatching:Long-pec, RNA in situ) PMID:16487754
- sema3fa: (Hatching:Long-pec, RNA in situ) PMID:17879313; (Pharyngula:Prim-15, RNA in situ) PMID:17879313; 1 more
- galca: (Pharyngula:Prim-5, RNA in situ) PMID:24463171
- hk2: (Pharyngula:Prim-15, RNA in situ); (Pharyngula:Prim-25, RNA in situ)
- ppp1r1b: (Adult, RT-PCR) PMID:27540357; (Larval:Protruding-mouth, immunohistochemistry) PMID:27540357; 2 more
- cfdp1: (Pharyngula:Prim-5, immunohistochemistry) PMID:29107067; (Larval:Day 5, RNA in situ) PMID:29107067; 5 more
- fstl1a: (Pharyngula:Prim-5, RNA in situ) PMID:16890217; (Pharyngula:Prim-25, RNA in situ) PMID:16890217
- traf4a: (Pharyngula:Prim-15, RNA in situ) PMID:15749085; (Segmentation:26+ somites, RNA in situ) PMID:15749085; 1 more
- grid2ipa: (Adult, RNA in situ) PMID:27615194
- neo1a: (Pharyngula:Prim-5, RNA in situ) PMID:15081375
- setd1ba: (Larval:Day 5, RNA in situ)
- ppp3cb: (Larval:Protruding-mouth, RNA in situ) PMID:20652955
- uncx: (Hatching:Long-pec, RNA in situ) PMID:31193955; (Pharyngula:Prim-15, RNA in situ) PMID:31193955; 2 more
- pax7a: (Pharyngula:Prim-5, RNA in situ) PMID:18665394
- uqcrc1: (Pharyngula:Prim-25, RNA in situ); (Hatching:Long-pec, RNA in situ)
- celsr1b: (Juvenile:Days 30-44, RNA in situ) PMID:35213071
- en2b: (Pharyngula:Prim-15, RNA in situ) PMID:1363539; (Adult, RT-PCR) PMID:16733737
- ap1m1: (Pharyngula:Prim-5, RNA in situ) PMID:24123392
- tenm4: (Hatching:Long-pec, RNA in situ) PMID:30914911; (Larval:Day 4, RNA in situ) PMID:30914911
- cacnb4a: (Pharyngula:Prim-15, RNA in situ) PMID:18682574
- casz1: (Pharyngula:Prim-15, RNA in situ); (Pharyngula:High-pec, RNA in situ); 2 more
- irx4b: (Hatching:Long-pec, RNA in situ) PMID:16217788
- tenm2a: (Hatching:Long-pec, RNA in situ) PMID:30914911
- ahi1 (Abelson helper integration site 1): (Larval:Protruding-mouth, RNA in situ) PMID:30949029; (Larval:Day 5, RNA in situ) PMID:18785627; 2 more
- slc1a1: (Adult, RT-PCR) PMID:19941938
- dclk2a: (Pharyngula:Prim-25, RNA in situ); (Pharyngula:Prim-15, RNA in situ)
- cyp21a2: (Adult, RNA in situ) PMID:29486070
- dapl1b.1: (Pharyngula:Prim-5, RNA in situ); (Pharyngula:Prim-15, RNA in situ); 5 more
- mgll: (Pharyngula:Prim-5, RNA in situ) PMID:27623930
- borcs8: (Hatching:Long-pec, RNA in situ) PMID:20652955
- gabbr1a: (Adult, RT-PCR) PMID:27453477; (Adult, western) PMID:18633686
- kcnq5a: (Larval:Day 4, RNA in situ) PMID:21692188; (Larval:Days 7-13, RNA in situ) PMID:21692188; 1 more
- bdnf: (Pharyngula:Prim-5, RNA in situ) PMID:11600319; (Pharyngula:Prim-5, immunohistochemistry) PMID:11600319; 1 more
- tktb: (Hatching:Long-pec, RNA in situ); (Larval:Protruding-mouth, RNA in situ)
- cyp19a1b: (Juvenile:Days 45-89, immunohistochemistry) PMID:17937394; (Adult, RNA in situ) PMID:15474538; 1 more
- mapk6: (Hatching:Long-pec, RNA in situ) PMID:16774848
- gabrd: (Adult, RT-PCR) PMID:27453477
- ret: (Adult, RT-PCR) PMID:19732805
- oprm1 (opioid receptor, mu 1): (Larval:Day 5, immunohistochemistry) PMID:29301275; (Pharyngula:Prim-5, RNA in situ) PMID:18082336
- evx1: (Hatching:Long-pec, RNA in situ); (Hatching:Long-pec, RNA in situ) PMID:11091087; 9 more
- ncam1a: (Pharyngula:Prim-15, RNA in situ) PMID:18095350; (Hatching:Long-pec, RNA in situ) PMID:18095350; 1 more
- irx1b: (Hatching:Long-pec, RNA in situ) PMID:16217788; (Pharyngula:Prim-5, RNA in situ) PMID:22475147
- grid2: (Larval:Day 5, RNA in situ) PMID:17685489; (Hatching:Long-pec, RNA in situ) PMID:17685489; 1 more
- kif15: (Pharyngula:Prim-5, RNA in situ) PMID:25250533; (Pharyngula:Prim-25, RNA in situ) PMID:25250533
- bcl2l10: (Segmentation:20-25 somites, RNA in situ); (Segmentation:26+ somites, RNA in situ); 1 more
- cyp7a1: (Pharyngula:Prim-25, RNA in situ); (Pharyngula:Prim-15, RNA in situ)
- mir30a: (Pharyngula:Prim-5, RNA in situ) PMID:23755189
- prmt8b: (Larval:Protruding-mouth, RNA in situ) PMID:26665171; (Larval:Day 5, RNA in situ) PMID:26665171
- fbxo7: (Adult, immunohistochemistry) PMID:23133663
- fabp7a: (Adult, RNA in situ) PMID:20388506
- pcnt: (Pharyngula:Prim-15, RNA in situ); (Pharyngula:Prim-25, RNA in situ)
- gper1: (Adult, RNA in situ) PMID:19228597
- cdca7a: (Hatching:Long-pec, RNA in situ); (Pharyngula:High-pec, RNA in situ); 2 more
- dbx1a: (Larval:Protruding-mouth, RNA in situ) PMID:21688347
- scube3: (Pharyngula:Prim-5, RNA in situ) PMID:22609552
- atoh8: (Larval:Protruding-mouth, RNA in situ) PMID:40152384; (Hatching:Long-pec, RNA in situ) PMID:40152384
- hsd3b1: (Adult, RNA in situ) PMID:29486070
- pcdh9: (Larval:Day 4, RNA in situ) PMID:22001682; (Hatching:Long-pec, RNA in situ) PMID:19616130; 2 more
- spout1 (SPOUT domain containing methyltransferase 1): (Hatching:Long-pec, RNA in situ); (Pharyngula:Prim-15, RNA in situ); 2 more
- fgf8a: (Hatching:Long-pec, RNA in situ) PMID:19782672; (Pharyngula:Prim-5, RNA in situ) PMID:15958515
- hes3: (Hatching:Long-pec, RNA in situ); (Pharyngula:High-pec, RNA in situ)
- slc2a2: (Larval:Day 5, RNA in situ) PMID:25294126; (Larval:Protruding-mouth, RNA in situ) PMID:25294126
- atxn7: (Larval:Day 5, RNA in situ) PMID:23226359; (Adult, RT-PCR) PMID:23226359
- cnp: (Pharyngula:Prim-15, RNA in situ); (Pharyngula:Prim-25, RNA in situ); 3 more
- bcl6aa: (Pharyngula:Prim-25, RNA in situ) PMID:36389136; (Pharyngula:High-pec, RNA in situ); 5 more
- mmd2a: (Pharyngula:Prim-5, RNA in situ) PMID:22814753
- slc1a3a: (Adult, RT-PCR) PMID:19941938; (Larval:Day 5, RNA in situ) PMID:20466040
- gabrz: (Adult, RT-PCR) PMID:27453477
- gigyf2: (Hatching:Long-pec, RNA in situ) PMID:20060621; (Pharyngula:Prim-5, RNA in situ) PMID:20060621
- msh6: (Pharyngula:Prim-25, RNA in situ); (Pharyngula:Prim-15, RNA in situ)
- grem1a: (Pharyngula:Prim-5, RNA in situ) PMID:15749084
- scn8aa: (Larval:Protruding-mouth, RNA in situ) PMID:18729213; (Hatching:Long-pec, RNA in situ) PMID:18729213
- her2: (Hatching:Long-pec, RNA in situ) PMID:25446033; (Pharyngula:Prim-5, RNA in situ) PMID:25446033
- cdkn1ca (cyclin dependent kinase inhibitor 1Ca): (Pharyngula:Prim-25, RNA in situ); (Pharyngula:Prim-15, RNA in situ)
- atxn1b: (Adult, RT-PCR) PMID:19085187; (Pharyngula:Prim-5, RNA in situ) PMID:19085187
- prom1a: (Hatching:Long-pec, RNA in situ) PMID:20503380
- ppiaa (peptidylprolyl isomerase Aa (cyclophilin A)): (Hatching:Long-pec, RNA in situ); (Pharyngula:Prim-25, RNA in situ)
- st8sia3: (Pharyngula:Prim-15, RNA in situ) PMID:18265011
- rrp12: (Segmentation:26+ somites, RNA in situ); (Segmentation:20-25 somites, RNA in situ); 1 more
- ptf1a: (Larval:Protruding-mouth, RNA in situ) PMID:25528982; (Larval:Protruding-mouth, RNA in situ) PMID:19732764; 18 more
- dusp1: (Pharyngula:Prim-5, RNA in situ); (Segmentation:20-25 somites, RNA in situ); 5 more
- pcdh1b: (Larval:Protruding-mouth, RNA in situ) PMID:22001682
- hoxd4a: (Larval:Day 4, RNA in situ) PMID:18627100
- gdf11 (growth differentiation factor 11): (Pharyngula:Prim-5, RNA in situ) PMID:18367159
- adra2da: (Adult, RNA in situ) PMID:16000146
- cdh6: (Pharyngula:Prim-15, RNA in situ) PMID:16488669; (Pharyngula:Prim-15, RNA in situ) PMID:16258934; 1 more
- grm8a: (Hatching:Long-pec, RNA in situ) PMID:35769333; (Larval:Protruding-mouth, RNA in situ) PMID:35769333
- otx2b: (Adult, RT-PCR) PMID:16733737
- cntn2 (contactin 2): (Pharyngula:Prim-25, RNA in situ) PMID:14660549; (Pharyngula:Prim-25, RNA in situ) PMID:21610027
- ntn2: (Hatching:Long-pec, RNA in situ) PMID:15973704
- zic3: (Pharyngula:Prim-15, RNA in situ); (Pharyngula:High-pec, RNA in situ); 2 more
- si:dkey-177p2.5: (Pharyngula:Prim-15, RNA in situ); (Pharyngula:Prim-25, RNA in situ)
- brd2a: (Pharyngula:Prim-5, RNA in situ) PMID:18402692; (Hatching:Pec-fin, RNA in situ) PMID:18402692
- nup133: (Pharyngula:Prim-5, RNA in situ) PMID:30894603
- cadm3 (cell adhesion molecule 3): (Larval:Day 5, immunohistochemistry) PMID:21456004
- irx2a: (Pharyngula:Prim-15, RNA in situ); (Pharyngula:Prim-25, RNA in situ); 2 more
- tlx1: (Hatching:Long-pec, RNA in situ) PMID:31678534; (Larval:Day 4, RNA in situ) PMID:31678534; 2 more
- aldh1a2: (Hatching:Long-pec, RNA in situ) PMID:12050134; (Pharyngula:Prim-25, RNA in situ) PMID:12050134
- sb:cb571: (Segmentation:26+ somites, RNA in situ); (Segmentation:20-25 somites, RNA in situ); 1 more
- ephb3a: (Segmentation:26+ somites, RNA in situ); (Pharyngula:Prim-25, RNA in situ); 3 more
- adcyap1b: (Hatching:Long-pec, RNA in situ); (Hatching:Long-pec, RNA in situ) PMID:19166982; 5 more
- socs1a: (Hatching:Long-pec, RNA in situ) PMID:21421851; (Pharyngula:Prim-5, RNA in situ) PMID:21421851
- fsta: (Segmentation:20-25 somites, RNA in situ); (Pharyngula:High-pec, RNA in situ); 3 more
- dlg2: (Hatching:Pec-fin, immunohistochemistry) PMID:15660367; (Larval:Day 4, immunohistochemistry) PMID:15660367
- calb2a: (Hatching:Long-pec, RNA in situ); (Pharyngula:High-pec, RNA in situ); 2 more
- wdr75: (Hatching:Long-pec, RNA in situ); (Segmentation:20-25 somites, RNA in situ); 3 more
- foxo4: (Larval:Protruding-mouth, RNA in situ) PMID:28154937; (Larval:Day 4, RNA in situ) PMID:28154937
- lsm7: (Larval:Protruding-mouth, RNA in situ) PMID:35047835; (Larval:Day 5, RNA in situ) PMID:35047835
- nop2: (Pharyngula:Prim-5, RNA in situ); (Segmentation:20-25 somites, RNA in situ); 1 more
- khdrbs1b: (Pharyngula:High-pec, RNA in situ); (Hatching:Long-pec, RNA in situ); 2 more
- smoc2 (SPARC related modular calcium binding 2): (Segmentation:26+ somites, RNA in situ); (Segmentation:20-25 somites, RNA in situ); 1 more
- enpp6: (Pharyngula:Prim-15, RNA in situ); (Pharyngula:Prim-25, RNA in situ)
- sox21a: (Segmentation:20-25 somites, RNA in situ); (Pharyngula:Prim-25, RNA in situ); 3 more
- dpm3: (Pharyngula:Prim-5, RNA in situ) PMID:27291147
- srsf5a: (Hatching:Long-pec, RNA in situ) PMID:28934490; (Larval:Protruding-mouth, RNA in situ) PMID:28934490
- sox11b: (Pharyngula:Prim-5, RNA in situ) PMID:10741422; (Hatching:Long-pec, RNA in situ) PMID:10741422
- fosab: (Adult, RNA in situ) PMID:38331943
- dre-mir-30c: (Pharyngula:Prim-5, RNA in situ) PMID:23755189
- mycb: (Larval:Protruding-mouth, RNA in situ) PMID:17553562; (Hatching:Long-pec, RNA in situ) PMID:17553562; 1 more
- mef2cb: (Hatching:Long-pec, RNA in situ) PMID:20652955; (Larval:Protruding-mouth, RNA in situ) PMID:20652955
- ucp3: (Adult, RNA in situ) PMID:21464954
- oprd1a: (Pharyngula:Prim-5, RNA in situ) PMID:18082336; (Larval:Day 5, immunohistochemistry) PMID:29301275
- wnt3a: (Pharyngula:Prim-5, RNA in situ) PMID:15147762
- calm2a: (Pharyngula:Prim-15, RNA in situ); (Pharyngula:Prim-25, RNA in situ)
- malat1: (Pharyngula:Prim-5, RNA in situ) PMID:30248354
- ccnb1: (Larval:Day 5, RNA in situ) PMID:33987914
- calb2b: (Larval:Protruding-mouth, RNA in situ) PMID:28396290; (Larval:Protruding-mouth, RNA in situ) PMID:20943912; 1 more
- cyp11c1: (Adult, RNA in situ) PMID:29486070
- crabp2a: (Hatching:Long-pec, RNA in situ) PMID:15661643
- pitpnc1a: (Adult, RNA in situ) PMID:30089250
- mef2aa: (Hatching:Long-pec, RNA in situ) PMID:20652955; (Larval:Protruding-mouth, RNA in situ) PMID:20652955
- mef2ca: (Pharyngula:Prim-5, RNA in situ) PMID:20652955; (Hatching:Long-pec, RNA in situ) PMID:20652955
- rgs3a: (Adult, RNA in situ) PMID:27615194
- maptb: (Hatching:Long-pec, RNA in situ) PMID:19584432
- neurod1: (Hatching:Long-pec, RNA in situ) PMID:25559265; (Hatching:Long-pec, RNA in situ) PMID:29124181; 8 more
- fgf19: (Pharyngula:Prim-25, RNA in situ) PMID:16256099; (Pharyngula:Prim-5, RNA in situ) PMID:16256099
- park7: (Adult, RNA in situ) PMID:16942755
- scn1laa: (Larval:Protruding-mouth, RNA in situ) PMID:24002024
- katnb1: (Hatching:Pec-fin, RNA in situ) PMID:25521378; (Pharyngula:Prim-25, RNA in situ) PMID:25521378
- ppm1g (protein phosphatase, Mg2+/Mn2+ dependent, 1G): (Pharyngula:Prim-15, RNA in situ); (Pharyngula:Prim-25, RNA in situ)
- lhx2b (LIM homeobox 2b): (Hatching:Long-pec, RNA in situ) PMID:41592563
- adra2a: (Adult, immunohistochemistry) PMID:18300261
- grin2aa: (Larval:Day 5, RNA in situ) PMID:40664506
- mif: (Larval:Protruding-mouth, RNA in situ) PMID:18068224; (Pharyngula:Prim-5, RNA in situ) PMID:18068224; 1 more
- aqp11: (Pharyngula:Prim-5, RNA in situ) PMID:30951885
- septin3: (Larval:Protruding-mouth, RNA in situ) PMID:28261064; (Larval:Day 4, RNA in situ) PMID:28261064; 1 more
- tenm1: (Larval:Day 4, RNA in situ) PMID:30914911
- scn1lab: (Larval:Protruding-mouth, RNA in situ) PMID:24002024
- htr1aa (5-hydroxytryptamine receptor 1A a): (Larval:Protruding-mouth, RNA in situ) PMID:18839395
- slitrk3a: (Larval:Days 7-13, RNA in situ) PMID:24123428
- septin5a: (Larval:Protruding-mouth, RNA in situ) PMID:28261064; (Larval:Day 4, RNA in situ) PMID:28261064
- im:7151270: (Pharyngula:Prim-15, RNA in situ); (Pharyngula:Prim-25, RNA in situ)
- pax6a: (Larval:Day 5, RNA in situ) PMID:16611693; (Larval:Protruding-mouth, RNA in situ) PMID:19732764
- dmbx1a: (Adult, RT-PCR) PMID:16733737; (Hatching:Long-pec, RNA in situ) PMID:25873735; 2 more
- gabra1: (Adult, RT-PCR) PMID:27453477; (Larval:Day 4, RNA in situ) PMID:29702678; 1 more
- acss1: (Pharyngula:Prim-15, RNA in situ); (Pharyngula:Prim-25, RNA in situ)
- unc5cb (unc-5 netrin receptor Cb): (Hatching:Long-pec, RNA in situ) PMID:23806443; (Pharyngula:Prim-5, RNA in situ) PMID:23806443; 1 more
- pclob: (Adult, RNA in situ) PMID:23173084
- fktn: (Pharyngula:Prim-15, RNA in situ) PMID:18632251
- fbl (fibrillarin rRNA 2'-O-methyltransferase): (Pharyngula:Prim-25, RNA in situ); (Pharyngula:High-pec, RNA in situ); 6 more
- cabin1: (Pharyngula:Prim-5, RNA in situ) PMID:20652955; (Hatching:Long-pec, RNA in situ) PMID:20652955; 1 more
- sulf2b: (Pharyngula:Prim-5, RNA in situ) PMID:20981828
- prune2: (Pharyngula:Prim-25, RNA in situ) PMID:28300657; (Larval:Day 5, RNA in situ) PMID:28300657; 2 more
- armc9: (Adult, RNA in situ) PMID:28625504
- pvalb7: (Larval:Day 5, RNA in situ) PMID:41097006; (Larval:Protruding-mouth, RNA in situ) PMID:41097006; 3 more
- rorb: (Hatching:Pec-fin, RNA in situ); (Hatching:Long-pec, RNA in situ) PMID:17496157; 3 more
- mmd: (Pharyngula:Prim-5, RNA in situ) PMID:22814753
- or109-6: (Adult, RNA in situ) PMID:36944644
- adcyap1r1a: (Adult, RT-PCR) PMID:31031705
- rbmx (RNA binding motif protein X-linked): (Larval:Days 7-13, RNA in situ) PMID:15895365; (Pharyngula:Prim-5, RNA in situ) PMID:15895365; 2 more
- atp1b2a: (Larval:Day 5, RNA in situ); (Pharyngula:Prim-15, RNA in situ); 1 more
- gabrb2a: (Adult, RT-PCR) PMID:27453477
- onecutl: (Pharyngula:Prim-15, RNA in situ); (Pharyngula:High-pec, RNA in situ); 5 more
- stxbp1a: (Hatching:Long-pec, RNA in situ) PMID:26963117; (Larval:Days 7-13, RNA in situ) PMID:26963117; 1 more
- mycn (MYCN proto-oncogene, bHLH transcription factor): (Pharyngula:Prim-5, RNA in situ) PMID:17553562; (Larval:Day 5, RNA in situ) PMID:20181601; 5 more
- nectin1a: (Pharyngula:Prim-5, RNA in situ) PMID:33436952
- wu:fb74g02: (Pharyngula:Prim-5, RNA in situ); (Hatching:Long-pec, RNA in situ); 1 more
- pomgnt2: (Larval:Protruding-mouth, RNA in situ) PMID:22958903
- nr1h3 (nuclear receptor subfamily 1, group H, member 3): (Adult, RNA in situ)
- brd2b: (Pharyngula:Prim-5, RNA in situ) PMID:18402692
- insm1b (INSM transcriptional repressor 1b): (Larval:Protruding-mouth, RNA in situ) PMID:16487754
- nav3 (neuron navigator 3): (Pharyngula:Prim-15, RNA in situ); (Pharyngula:Prim-25, RNA in situ)
- wnt7aa: (Pharyngula:Prim-5, RNA in situ) PMID:26713625; (Hatching:Long-pec, RNA in situ) PMID:26713625; 1 more
- jag2b: (Segmentation:20-25 somites, RNA in situ); (Segmentation:26+ somites, RNA in situ); 5 more
- amotl2a: (Pharyngula:Prim-15, RNA in situ); (Hatching:Long-pec, RNA in situ); 2 more
- roraa: (Hatching:Long-pec, RNA in situ); (Hatching:Long-pec, RNA in situ) PMID:17685489; 8 more
- rs1a: (Larval:Day 5, RNA in situ)
- mt2: (Larval:Days 7-13, RNA in situ) PMID:15276328; (Larval:Day 4, RNA in situ) PMID:15276328
- wnt3: (Pharyngula:Prim-5, RNA in situ) PMID:19452545; (Pharyngula:Prim-5, RNA in situ) PMID:26713625; 3 more
- ca8: (Larval:Day 4, RNA in situ) PMID:30862666; (Larval:Protruding-mouth, immunohistochemistry) PMID:24794067; 3 more
- chuk: (Pharyngula:High-pec, RNA in situ) PMID:16051172; (Pharyngula:Prim-15, RNA in situ) PMID:16051172; 4 more
- dla (deltaA): (Hatching:Long-pec, immunohistochemistry) PMID:19924821; (Larval:Protruding-mouth, RNA in situ) PMID:16487754; 1 more
- septin5b: (Larval:Protruding-mouth, RNA in situ) PMID:28261064; (Hatching:Long-pec, RNA in situ) PMID:28261064; 1 more
- anos1b: (Hatching:Long-pec, RNA in situ) PMID:10585565
- tshz1: (Hatching:Long-pec, RNA in situ) PMID:17035100
- inaa: (Larval:Day 5, immunohistochemistry) PMID:30387501; (Hatching:Long-pec, immunohistochemistry) PMID:30387501; 5 more
- myclb: (Larval:Protruding-mouth, RNA in situ) PMID:17553562; (Pharyngula:Prim-5, RNA in situ) PMID:17553562; 1 more
- sb:cb846: (Segmentation:26+ somites, RNA in situ); (Segmentation:20-25 somites, RNA in situ); 3 more
- sox2: (Pharyngula:Prim-5, RNA in situ) PMID:16408288; (Pharyngula:Prim-25, RNA in situ)
- cyp26b1: (Pharyngula:Prim-5, RNA in situ) PMID:15661642; (Pharyngula:Prim-15, RNA in situ) PMID:15661642; 1 more
- pwp2h: (Pharyngula:Prim-15, RNA in situ); (Segmentation:26+ somites, RNA in situ); 4 more
- slc1a8b: (Adult, RT-PCR) PMID:19941938
- ascl1a: (Pharyngula:Prim-5, RNA in situ) PMID:7813774
- or30bu1: (Adult, RNA in situ) PMID:36944644
- cep290: (Pharyngula:Prim-15, RNA in situ) PMID:16682973; (Hatching:Long-pec, RNA in situ) PMID:16682973
- fdx1: (Adult, RNA in situ) PMID:29486070
- gabra4: (Larval:Day 4, RNA in situ) PMID:29702678; (Larval:Day 5, RNA in situ); 1 more
- cyp17a1: (Adult, RNA in situ) PMID:29486070
- pou3f3a: (Adult, RNA in situ) PMID:9507055
- scube1: (Pharyngula:Prim-5, RNA in situ) PMID:22609552
- gad1b: (Adult, RT-PCR) PMID:27453477; (Adult, RNA in situ) PMID:38331943; 1 more
- cdh10a: (Hatching:Long-pec, RNA in situ) PMID:16488669
- id2a: (Pharyngula:Prim-5, RNA in situ) PMID:23111152; (Pharyngula:Prim-5, RNA in situ) PMID:16252281; 6 more
- aldocb (aldolase, fructose-bisphosphate C, b): (Larval:Days 7-13, immunohistochemistry) PMID:14660549
- gfod2: (Adult, RNA in situ) PMID:32197942
- cbln12: (Adult, RNA in situ) PMID:27615194
- ifrd2: (Pharyngula:Prim-25, RNA in situ); (Segmentation:20-25 somites, RNA in situ); 3 more
- adh5: (Hatching:Long-pec, RNA in situ) PMID:12622732
- ucp2: (Adult, RNA in situ) PMID:21464954
- prr12a: (Pharyngula:Prim-5, RNA in situ) PMID:38674426
- foxp2 (forkhead box P2): (Hatching:Long-pec, RNA in situ) PMID:16028276; (Hatching:Pec-fin, RNA in situ) PMID:16028276; 2 more
- rorca (RAR-related orphan receptor C a): (Pharyngula:High-pec, RNA in situ); (Hatching:Long-pec, RNA in situ)
- plxna4: (Hatching:Long-pec, RNA in situ) PMID:16168718
- mthfd1b: (Segmentation:26+ somites, RNA in situ); (Segmentation:20-25 somites, RNA in situ); 1 more
- mt-atp8: (Pharyngula:Prim-5, RNA in situ); (Segmentation:26+ somites, RNA in situ); 1 more
- ppp3r1b: (Pharyngula:Prim-5, RNA in situ) PMID:20652955; (Larval:Protruding-mouth, RNA in situ) PMID:20652955; 1 more
- grm1a: (Adult, RNA in situ) PMID:27615194
- kcnj10a: (Larval:Day 5, RNA in situ) PMID:23471908
- negr1: (Larval:Day 4, RNA in situ) PMID:38540422
- gdnfa: (Adult, RT-PCR) PMID:19732805
- khdrbs1a (KH RNA binding domain containing, signal transduction associated 1a): (Larval:Day 5, RNA in situ)
- brpf1 (bromodomain and PHD finger containing, 1): (Larval:Protruding-mouth, RNA in situ) PMID:18469222
- wnt1: (Pharyngula:Prim-5, RNA in situ) PMID:26713625; (Pharyngula:Prim-15, RNA in situ) PMID:18423594; 2 more
- camk2a: (Larval:Day 5, RNA in situ)
- si:dkey-35i13.1: (Adult, RNA in situ) PMID:27615194
- ext1a: (Pharyngula:Prim-5, RNA in situ) PMID:15614771; (Hatching:Long-pec, RNA in situ) PMID:15614771
- lrpprc: (Segmentation:26+ somites, RNA in situ); (Pharyngula:Prim-25, RNA in situ); 3 more
- gbx2 (gastrulation brain homeobox 2): (Pharyngula:Prim-5, RNA in situ) PMID:15958515
- ddb1: (Larval:Protruding-mouth, RNA in situ) PMID:26225764
- hcn2b: (Adult, RNA in situ) PMID:40962048
- alcama: (Pharyngula:High-pec, RNA in situ); (Hatching:Long-pec, immunohistochemistry) PMID:18665394; 2 more
- nr2f1a: (Larval:Protruding-mouth, RNA in situ) PMID:22836912; (Hatching:Long-pec, immunohistochemistry) PMID:29157563; 1 more
- or30bt1: (Adult, RNA in situ) PMID:36944644
- aplp2: (Pharyngula:Prim-25, RNA in situ) PMID:22275008
- pcdh17: (Hatching:Long-pec, RNA in situ) PMID:19449025
- msx1b: (Pharyngula:Prim-5, RNA in situ) PMID:22265871
- mef2d: (Pharyngula:Prim-5, RNA in situ) PMID:20652955
- manf: (Adult, immunohistochemistry) PMID:22898306
- m17: (Hatching:Long-pec, RNA in situ) PMID:18201692
- atoh1c: (Larval:Protruding-mouth, RNA in situ) PMID:33987914; (Larval:Day 5, RNA in situ) PMID:20388506; 11 more
- zic2a: (Pharyngula:High-pec, RNA in situ); (Pharyngula:Prim-25, RNA in situ); 3 more
- txndc12: (Pharyngula:Prim-5, RNA in situ) PMID:30359749; (Hatching:Long-pec, RNA in situ) PMID:30359749
- limk2: (Pharyngula:Prim-5, RNA in situ) PMID:17300993
- fen1: (Hatching:Long-pec, RNA in situ); (Pharyngula:High-pec, RNA in situ)
- gabbr2: (Adult, RT-PCR) PMID:27453477
- polr1a: (Pharyngula:Prim-25, RNA in situ); (Segmentation:20-25 somites, RNA in situ); 3 more
- gpia: (Pharyngula:Prim-15, RNA in situ) PMID:19166981
- ftsj1: (Pharyngula:Prim-5, RNA in situ) PMID:33436952
- pou3f2b: (Pharyngula:Prim-5, RNA in situ) PMID:9016656
- scube2: (Hatching:Long-pec, RNA in situ) PMID:15660164
- mcoln1b (mucolipin TRP cation channel 1b): (Pharyngula:Prim-25, RNA in situ) PMID:23585356; (Pharyngula:Prim-5, RNA in situ) PMID:23585356
- smarca4a: (Pharyngula:Prim-5, RNA in situ) PMID:16894598
- gja1b: (Pharyngula:Prim-5, RNA in situ) PMID:15649473; (Pharyngula:Prim-25, RNA in situ) PMID:20020200
- shox (shox homeobox): (Pharyngula:Prim-5, RNA in situ) PMID:25483930
- dab1b: (Larval:Protruding-mouth, RNA in situ) PMID:22364494
- nr2f2: (Larval:Day 5, RNA in situ); (Hatching:Long-pec, RNA in situ) PMID:22836912; 1 more
- atic (5-aminoimidazole-4-carboxamide ribonucleotide formyltransferase/IMP cyclohydrolase): (Pharyngula:Prim-25, RNA in situ); (Segmentation:26+ somites, RNA in situ); 3 more
- mibp2: (Segmentation:20-25 somites, RNA in situ); (Pharyngula:Prim-15, RNA in situ); 3 more
- gabrg2: (Adult, RT-PCR) PMID:27453477
- pomt2: (Pharyngula:Prim-15, RNA in situ) PMID:18632251
- sar1b: (Larval:Protruding-mouth, RNA in situ) PMID:25559265; (Larval:Day 4, RNA in situ) PMID:25559265
- pou3f3b: (Pharyngula:Prim-5, RNA in situ) PMID:1417821
- ebf2: (Pharyngula:Prim-5, RNA in situ) PMID:9784615
- gfod1: (Adult, RNA in situ) PMID:32197942
- arl13b: (Pharyngula:Prim-5, immunohistochemistry) PMID:21816947
- zmynd11: (Pharyngula:Prim-15, RNA in situ) PMID:16456708
- nup62l: (Larval:Day 4, RNA in situ) PMID:25605329; (Larval:Protruding-mouth, RNA in situ) PMID:25605329
- pdlim1: (Hatching:Long-pec, RNA in situ) PMID:17045553
- gdf6a: (Larval:Days 7-13, RNA in situ) PMID:20181601
- adipor1a: (Adult, RNA in situ) PMID:30843204
- zfyve26: (Adult, RT-PCR) PMID:22801083
- lrp8: (Pharyngula:Prim-5, RNA in situ) PMID:22364494; (Larval:Protruding-mouth, RNA in situ) PMID:22364494; 1 more

Structure: cerebellum
Brain structure derived from the anterior hindbrain, and perhaps including posterior midbrain. The cerebellum plays a role in somatic motor function, the control of muscle tone, and balance. In zebrafish, with the exception of the cerebellum, the ventral remainder of the metencephalon can be separated only arbitrarily from the more caudal myelencephalic portion of the medulla oblongata and thus these are not distinguished here.
Identifier: ZFA:0000100
Parent terms: is a anatomical entity; is a multi-tissue structure; part of hindbrain
Child terms with annotated genes: corpus cerebelli (165); medial octavolateralis nucleus (40); vestibulolateralis lobe (81); valvula cerebelli (184); rostral cerebellar tract (3); cerebellar white matter (4)
